Compounds and their targets, Probes & Drugs
Organism: Homo sapiens

ENAZADREM: ALOX5 (biochemical pActivity 6.52)
PD242889: ALOX5 (biochemical pActivity 6.52)
PD088419: ALOX5 (biochemical pActivity 6.5; cellular pActivity 7.3)
Pirinixic acid aminothiazole: ALOX5 (biochemical pActivity 6.61; cellular pActivity 6.61); PTGES (cellular pActivity 6.4); PPARG (cellular pActivity 5.89)
diflapolin: ALOX5 (biochemical pActivity 6.64); ALOX5AP (biochemical pActivity 6.7); EPHX2 (inhibitor; biochemical pActivity 7.7; cellular pActivity 7.7)
Rapanone: ALOX5 (biochemical pActivity 6.66; cellular pActivity 5.46); MPEG1 (cellular pActivity 6.05)
ABT-761: ALOX5 (biochemical pActivity 6.7)
PD180539: ALOX5 (biochemical pActivity 6.7); PTGS1 (biochemical pActivity 4.77); PTGS2 (biochemical pActivity 4.77)
L-702-539: ALOX5 (biochemical pActivity 6.72; cellular pActivity 6.72)
A-93178: ALOX5 (biochemical pActivity 6.77)
PD127682: ALOX5 (biochemical pActivity 6.7; cellular pActivity 6.4); PTGS1 (biochemical pActivity 4.36; cellular pActivity 5.2); PTGS2 (biochemical pActivity 4.36; cellular pActivity 5.2)
PD182664: ALOX5 (biochemical pActivity 6.82); ALOX15 (biochemical pActivity 6.52)
PD218450: ALOX5 (biochemical pActivity 6.89; cellular pActivity 6.89); PTGS1 (cellular pActivity 5.52); PTGS2 (cellular pActivity 5.52)
PD186903: ALOX5 (biochemical pActivity 6.92)
ENOFELAST: ALOX5 (biochemical pActivity 6.92); PTGS1 (biochemical pActivity 5.89); PTGS2 (biochemical pActivity 5.89)
TZI-41127: ALOX5 (biochemical pActivity 6.96; cellular pActivity 6.62)
AUDA: ALOX5 (biochemical pActivity 6.97); EPHX2 (biochemical pActivity 8.15; cellular pActivity 7.8)
PD084515: ALOX5 (biochemical pActivity 7.02); HRH1 (cellular pActivity 8.05)
CGS 25997: ALOX5 (biochemical pActivity 7.04)
CAY10649: ALOX5 (biochemical pActivity 7.05; cellular pActivity 6.55)
ZM-230487: ALOX5 (biochemical pActivity 7.05; cellular pActivity 7.22)
FENLEUTON: ALOX5 (biochemical pActivity 7.0; cellular pActivity 6.52)
E-3040: ALOX5 (biochemical pActivity 7.0; cellular pActivity 6.64); TBXAS1 (biochemical pActivity 7.55); LTB4R (biochemical pActivity 6.68)
A-79175: ALOX5 (biochemical pActivity 7.1)
L 691816: ALOX5 (biochemical pActivity 7.12); ALOX15 (biochemical pActivity 5.55)
A-78773: ALOX5 (biochemical pActivity 7.13; cellular pActivity 6.53)
L 656224: ALOX5 (biochemical pActivity 7.18); LOX1.1 (biochemical pActivity 4.52); ALOX15 (biochemical pActivity 4.4)
SETILEUTON: ALOX5 (biochemical pActivity 7.19)
metabolite of BIL 357: ALOX5 (biochemical pActivity 7.27); PTGS1 (biochemical pActivity 6.11); PTGS2 (biochemical pActivity 6.11)
PD005150: ALOX5 (biochemical pActivity 7.3; cellular pActivity 6.33)
ISAINDIGOTONE: ALOX5 (biochemical pActivity 7.4)
PD178202: ALOX5 (biochemical pActivity 7.42; cellular pActivity 6.8)
N-(3-Chlorophenyl)-3,5-dinitrobenzamide: ALOX5 (biochemical pActivity 7.48)
L-746530: ALOX5 (biochemical pActivity 7.57)
ZD-2138: ALOX5 (biochemical pActivity 7.57); CYSLTR1 (biochemical pActivity 6.52)
PD181727: ALOX5 (biochemical pActivity 7.6)
CAY10416: ALOX5 (biochemical pActivity 7.61); PTGS2 (biochemical pActivity 7.3; cellular pActivity 7.35); PTGS1 (cellular pActivity 4.58)
DUP-654: ALOX5 (biochemical pActivity 7.72; cellular pActivity 7.94); PTGS1 (cellular pActivity 5.47); PTGS2 (cellular pActivity 5.47)
PHENOXAZINE: ALOX5 (biochemical pActivity 7.7; cellular pActivity 6.5); PTGS1 (cellular pActivity 6.46); PTGS2 (cellular pActivity 6.46)
ICX5609277: ALOX5 (biochemical pActivity 7.7; cellular pActivity 7.7)
